Organism: Homo sapiens
Source: Enrichr library Rare Diseases AutoRIF ARCHS4 Predictions
Set type: genes associated with a disease
Resource: https://amp.pharm.mssm.edu/geneshot/

Genes (200):
SIGLEC5 CD4 SIRPB1 ABTB1 PLBD1 STAT6 MAP3K3 ZDHHC18 RNF166 ARRB2 CD14 NBEAL2 SHKBP1 TYK2 ELL RIN3 SECTM1 TAP1 SIGLEC9 PTAFR PLCB2 PARVG ACSL1 DENND4B STX11
ELF4 ARAP1 AOAH ADAM8 PTK2B HRH2 THEMIS2 EHBP1L1 SIRPB2 TLR2 LAPTM5 APBB1IP PRKCD CSF2RB SELPLG ABCA7 CDC42SE1 RELT ITGAM IL10RA NCF1B TNFRSF1B CYBA LILRA6 RNF19B
WAS MPEG1 SLC15A3 ARHGEF1 CCR1 NFKB2 YPEL3 GNAI2 GRN SMAP2 PPM1M SLC12A9 TFEB ARHGAP4 ICAM3 CCDC88B PIK3R5 EFHD2 FBRS CXCR1 SIRPA UNC93B1 KLF13 PLEKHO2 IL17RA
MAN2B1 TNIP1 TMEM127 LRRC25 NCF2 RASSF5 FKBP8 LRCH4 TGFB1 MGAT1 MYO1F CD53 HLA-E NADK AP5B1 LILRB3 FPR1 NOD2 PPP1R18 TLR8 HLA-A NFAM1 NCF1 CORO1A LILRA1
CTSS MOB3A NLRC5 MYO1G GPSM3 CTDSP1 CHST15 TRIM25 CYTH4 RHOG DOK3 ATG16L2 CSK MYD88 PLEKHO1 PILRA PARP10 UNC13D SUN2 TOM1 STXBP2 SIPA1 IL6R WIPF1 EVI2B
CFP WDTC1 ADGRE5 FRAT1 TNFAIP2 XPO6 VASP PIK3CD ANXA11 HCK NCF4 HLA-B STK40 ALOX5 SIGLEC14 LYN VSIR CYTH1 NINJ1 LITAF APOBR SBNO2 PSTPIP1 R3HDM4 HK3
LCP1 FGD3 TNFRSF10C TYROBP ARHGAP45 RPS6KA1 LSP1 ARHGAP27 LGALS9 ARHGAP9 DPEP2 RAPGEF1 ITGAX HCLS1 OGFR PTPN6 BCL3 GRK6 GRK2 GLT1D1 MYO9B CD300LB ARHGAP30 GMIP TRAPPC14
P2RY13 AKNA FMNL1 NCF1C C5AR1 FGR SPI1 CEACAM3 RGS14 COTL1 LILRB2 TCIRG1 EHD1 TBXAS1 OSCAR RXRA RELB HLA-C SH3BP1 TNFRSF14 MMP25 AQP9 TYMP BCL6 FCGRT

Set: Geographic tongue
